regulation of morphogenesis of a branching structure (GO:0060688)
Mus musculus, miEAA, GO Annotations indirect mature

microRNAs (6):
- mmu-miR-17-5p
- mmu-miR-758-3p
- mmu-miR-20a-5p
- mmu-miR-338-3p
- mmu-miR-494-3p
- mmu-miR-106b-5p
